# L-733060

Organism: Homo sapiens
Source: DSigDB
Evidence: PubChem bioassay activity

Targets (7):
- TSHR (thyroid stimulating hormone receptor): Potency 19.9526 uM
- CYP2C9 (cytochrome P450 family 2 subfamily C member 9): Potency 0.0158 uM
- TDP1 (tyrosyl-DNA phosphodiesterase 1): Potency 10.5931 uM; Potency 13.3359 uM
- CYP2D6 (cytochrome P450 family 2 subfamily D member 6 (gene/pseudogene)): Potency 0.0501 uM
- CYP2C19 (cytochrome P450 family 2 subfamily C member 19): Potency 0.01 uM
- TP53 (tumor protein p53): Potency 12.5893 uM
- CYP1A2 (cytochrome P450 family 1 subfamily A member 2)
